laryngo-tracheal groove
Mus musculus, Alliance of Genome Resources curated wild-type expression

Identifier: EMAPA:16739
Parent terms: part of lower respiratory tract
Child terms with annotated genes: tracheal diverticulum (11)
Aspect: anatomical structure

Genes expressed here (5):
- Shh (sonic hedgehog signaling molecule): (TS18, RNA in situ) PMID:17962963; (TS16, RNA in situ) PMID:17962963
- Foxa2 (forkhead box A2): (TS17, immunohistochemistry) PMID:15567715
- Foxf1 (forkhead box F1): (TS18, RNA in situ) PMID:17962963
- Zfp24 (zinc finger protein 24): (TS15, RNA in situ) PMID:18096443
- Foxa1 (forkhead box A1): (TS17, immunohistochemistry) PMID:15567715

Further genes annotated to more specific terms (11):
Aldh1a2 Dtna Fgfr1 Fgfr2 Irx1 Irx2 Irx3 Isl1 Nkx2-1 Sgk1 Wwp2
